Organism: Homo sapiens
Source: Probes & Drugs

Targets (5):
- CSK (C-terminal Src kinase): biochemical pActivity 5.77
- EPHB4 (EPH receptor B4): biochemical pActivity 6.46
- KDR (kinase insert domain receptor): biochemical pActivity 5.66
- SRC (SRC proto-oncogene, non-receptor tyrosine kinase): cellular pActivity 7.01
- TEK (TEK receptor tyrosine kinase): biochemical pActivity 4.95

Compound: PD005419
